# DNA negative supercoiling activity

Organism: Escherichia coli K-12
Source: Gene Ontology annotations
Aspect: molecular function
Evidence codes: IDA direct assay; IEA electronic annotation

Catalytic introduction of negative supercoils into a DNA molecule or region thereof. In bacteria, negative supercoils are only introduced by DNA gyrase, a type II topoisomerase, but not all DNA gyrases are capable of introducing supercoils. In bacteria, the level of supercoiling varies widely between species and has been characterized properly in only a handful of organisms. The best characterized enzyme, from E.coli, is exceptionally proficient at supercoiling and this ability is not representative of all bacteria.

Genes annotated directly (2):
- gyrA (DNA gyrase subunit A): enables, IDA PMID:186775; IEA
- gyrB (DNA gyrase subunit B): enables, IDA PMID:186775

Identifier: GO:0034335
Parent terms: is a DNA topoisomerase type II (double strand cut, ATP-hydrolyzing) activity
